Organism: Caenorhabditis elegans
Source: WormEnrichr library GO Biological Process AutoRIF Predicted zscore
Set type: genes predicted for the term from their co-expression with genes already linked to it

Genes (200):
abts-3, acr-19, acr-5, aexr-3, amt-2, amt-3, apt-9, arcp-1, B0361.4, B0546.3, C03E10.3, C03H5.6, C18F10.2, C34B4.3, cab-1, cal-4, cdka-1, cha-1, cho-1, ckk-1, ckr-2, clh-2, cmk-1, cpna-5, cpx-2,
daf-37, daf-5, dct-15, dgk-5, DH11.5, dkf-2, dmsr-3, dmsr-5, dmsr-8, dop-1, dop-2, dop-5, dop-6, dyn-1, eat-4, egl-21, egl-4, egl-47, exp-2, F10E7.9, F19C6.3, F20A1.4, F20D6.8, F21D12.3, F54C9.7,
F54G2.1, F57C7.4, F59B8.1, fbxa-24, flp-1, flp-15, flp-19, flp-5, flp-9, fnip-2, frm-8, frpr-18, frpr-19, frpr-3, frpr-9, gar-2, gbb-2, gcy-18, glb-23, glb-24, glb-25, glc-3, gopc-1, gpa-3, gpcp-1,
gpr-158, ida-1, ilcr-1, irk-1, irld-2, jip-1, jnk-1, K02F2.5, K09E4.4, K11H12.9, kcnl-1, kcnl-2, kcnl-3, kcnl-4, kvs-1, kvs-2, kvs-3, lgc-38, lgc-41, lgc-56, lgc-57, lgc-58, marc-5, mec-18, mfsd-6,
mgl-3, mnk-1, mod-5, mpz-1, mtm-6, nca-2, ncx-4, nep-11, nhr-157, nhr-6, nhr-88, nlp-13, nlp-14, nlp-15, nlp-18, nlp-43, nlp-8, npr-15, npr-16, npr-18, npr-2, npr-25, npr-27, npr-29, npr-3,
npr-43, nrsn-1, nrx-1, olrn-1, osm-3, pde-1, pde-3, pde-4, pdf-1, pdfr-1, pghm-1, pll-1, pmr-1, prhg-1, qui-1, R10F2.5, R13H7.2, rabx-5, rbf-1, rga-6, rimb-1, rpi-2, sbt-1, scd-2, seb-3,
ser-3, ser-7, shw-1, sipa-1, snet-1, snt-3, sre-23, srsy-2, srx-45, ssr-2, sul-2, T04C9.1, T07F12.4, T09B9.3, T12A7.2, T13A10.2, T28B11.1, T28D6.5, tbc-8, tent-5, tmem-132, trk-1, trp-2, trp-4, twk-17,
twk-2, tyra-3, unc-10, unc-103, unc-13, unc-14, unc-16, unc-2, unc-25, unc-26, unc-77, unc-79, VM106R.1, W05F2.7, wdfy-3, xbx-5, Y106G6G.2, Y53F4B.12, Y57G11C.18, Y71G10AR.4, ZC132.3, ZC443.4, zig-5, ZK1307.7, ZK54.3

Set: cellular response to radiation (GO:0071478)
